Organism: Homo sapiens
Source: miEAA, miRWalk GO mature

microRNAs (39):
- hsa-let-7b-5p
- hsa-let-7e-5p
- hsa-miR-1-3p
- hsa-miR-103a-3p
- hsa-miR-10a-5p
- hsa-miR-122-5p
- hsa-miR-124-3p
- hsa-miR-128-3p
- hsa-miR-130a-3p
- hsa-miR-138-5p
- hsa-miR-142-3p
- hsa-miR-148b-3p
- hsa-miR-155-5p
- hsa-miR-16-5p
- hsa-miR-18a-3p
- hsa-miR-192-5p
- hsa-miR-195-5p
- hsa-miR-199a-3p
- hsa-miR-199a-5p
- hsa-miR-19a-3p
- hsa-miR-206
- hsa-miR-212-3p
- hsa-miR-215-5p
- hsa-miR-26b-5p
- hsa-miR-27a-3p
- hsa-miR-302a-3p
- hsa-miR-320a-3p
- hsa-miR-324-3p
- hsa-miR-331-3p
- hsa-miR-335-5p
- hsa-miR-423-3p
- hsa-miR-425-3p
- hsa-miR-484
- hsa-miR-505-3p
- hsa-miR-802
- hsa-miR-877-3p
- hsa-miR-877-5p
- hsa-miR-92a-3p
- hsa-miR-98-5p

microRNA set: GO0007616 long term memory
